# regulation of immune system process

Organism: Bos taurus
Source: Gene Ontology annotations
Aspect: biological process
Further genes annotated only to more specific terms: 841
Evidence codes: IBA biological aspect of ancestor; IEA electronic annotation

Any process that modulates the frequency, rate, or extent of an immune system process.

Genes annotated directly (1):
- GGT1 (gamma-glutamyltransferase 1): involved in, IBA; IEA

Genes annotated directly: involved in, IEA (16):
CASP8 SIAE C5AR2 C5AR1 RAB7B DNAJA3 BANK1 DUSP10 THY1 CD40LG ORM1 ZNF683 IL2RA ISG15 TLR3 NCR3LG1

Genes annotated directly: involved in, IBA (19):
ZNF829, ZBTB32, ZBTB12, ZNF134, LOC516008, ZNF711, ZBTB26, ZBTB14, ZBTB17, ZBTB2, CEACAM1, ZBTB39, ZBTB34, PIP, MYNN, BCL6, ZBTB24, ZBTB6, ZBTB37

Identifier: GO:0002682
Parent terms: is a regulation of biological process
Regulates: regulates immune system process
Child terms with annotated genes: regulation of antigen processing and presentation (9); regulation of tolerance induction (5); negative regulation of immune system process (252); positive regulation of immune system process (533); regulation of leukocyte migration (100); regulation of leukocyte activation (256); regulation of immune effector process (190); regulation of mature B cell apoptotic process (1); regulation of mast cell apoptotic process (1); regulation of neutrophil apoptotic process (3); regulation of immune response (559); regulation of activation-induced cell death of T cells (2); regulation of hemopoiesis (170)
